# leigh syndrome

Organism: Homo sapiens
Source: Enrichr library OMIM Expanded
Set type: genes associated with a disease
Resource: http://www.omim.org/downloads

Genes (91):
- CDK1 (cyclin dependent kinase 1)
- CAV3 (caveolin 3)
- ADCY2 (adenylate cyclase 2)
- HNF4A (hepatocyte nuclear factor 4 alpha)
- TSHR (thyroid stimulating hormone receptor)
- NDUFV1 (NADH:ubiquinone oxidoreductase core subunit V1)
- HMGA2 (high mobility group AT-hook 2)
- NFKB1 (nuclear factor kappa B subunit 1)
- KPNA2 (karyopherin subunit alpha 2)
- EGFR (epidermal growth factor receptor)
- THRA (thyroid hormone receptor alpha)
- CEBPA (CCAAT enhancer binding protein alpha)
- TFAP2A (transcription factor AP-2 alpha)
- PTK2 (protein tyrosine kinase 2)
- DRD1 (dopamine receptor D1)
- HNF1B (HNF1 homeobox B)
- DLD (dihydrolipoamide dehydrogenase)
- ADORA2A (adenosine A2a receptor)
- NDUFS8 (NADH:ubiquinone oxidoreductase core subunit S8)
- NCOR2 (nuclear receptor corepressor 2)
- TSHB (thyroid stimulating hormone subunit beta)
- PPARA (peroxisome proliferator activated receptor alpha)
- JAK1 (Janus kinase 1)
- CGA (glycoprotein hormones, alpha polypeptide)
- PLAG1 (PLAG1 zinc finger)
- RELA (RELA proto-oncogene, NF-kB subunit)
- HDAC2 (histone deacetylase 2)
- IGF1R (insulin like growth factor 1 receptor)
- BUB1 (BUB1 mitotic checkpoint serine/threonine kinase)
- AXIN2 (axin 2)
- SDHA (succinate dehydrogenase complex flavoprotein subunit A)
- MEN1 (menin 1)
- COX15 (cytochrome c oxidase assembly factor COX15)
- NDUFS7 (NADH:ubiquinone oxidoreductase core subunit S7)
- CCND1 (cyclin D1)
- CTBP1 (C-terminal binding protein 1)
- PTPRK (protein tyrosine phosphatase receptor type K)
- VIPR1 (vasoactive intestinal peptide receptor 1)
- NDUFA2 (NADH:ubiquinone oxidoreductase subunit A2)
- CREB1 (cAMP responsive element binding protein 1)
- FOS (Fos proto-oncogene, AP-1 transcription factor subunit)
- ADRB2 (adrenoceptor beta 2)
- CTNNB1 (catenin beta 1)
- LRPPRC (leucine rich pentatricopeptide repeat containing)
- CRHR1 (corticotropin releasing hormone receptor 1)
- RGS18 (regulator of G protein signaling 18)
- ARHGEF4 (Rho guanine nucleotide exchange factor 4)
- IQGAP1 (IQ motif containing GTPase activating protein 1)
- LHB (luteinizing hormone subunit beta)
- CSNK2A2 (casein kinase 2 alpha 2)
- PTGIR (prostaglandin I2 receptor)
- STAT3 (signal transducer and activator of transcription 3)
- CXCR2 (C-X-C motif chemokine receptor 2)
- NDUFAF6 (NADH:ubiquinone oxidoreductase complex assembly factor 6)
- CDX2 (caudal type homeobox 2)
- GIPC1 (GIPC PDZ domain containing family member 1)
- ADCY1 (adenylate cyclase 1)
- PIK3R1 (phosphoinositide-3-kinase regulatory subunit 1)
- EP300 (EP300 lysine acetyltransferase)
- PTPN13 (protein tyrosine phosphatase non-receptor type 13)
- SURF1 (SURF1 cytochrome c oxidase assembly factor)
- GNAI2 (G protein subunit alpha i2)
- CAV1 (caveolin 1)
- HNF1A (HNF1 homeobox A)
- GTF2B (general transcription factor IIB)
- DRD2 (dopamine receptor D2)
- PRKACA (protein kinase cAMP-activated catalytic subunit alpha)
- GNAS (GNAS complex locus)
- ADCY5 (adenylate cyclase 5)
- PPP2CA (protein phosphatase 2 catalytic subunit alpha)
- AHR (aryl hydrocarbon receptor)
- PTPRU (protein tyrosine phosphatase receptor type U)
- AIP (AHR interacting HSP90 co-chaperone)
- CSNK2A1 (casein kinase 2 alpha 1)
- AKAP13 (A-kinase anchoring protein 13)
- SMAD1 (SMAD family member 1)
- POU2F1 (POU class 2 homeobox 1)
- APC (APC regulator of Wnt signaling pathway)
- NHERF1 (NHERF family PDZ scaffold protein 1)
- LHCGR (luteinizing hormone/choriogonadotropin receptor)
- CREBBP (CREB binding lysine acetyltransferase)
- FUS (FUS DNA/RNA binding protein)
- ARNT (aryl hydrocarbon receptor nuclear translocator)
- PDHA1 (pyruvate dehydrogenase E1 subunit alpha 1)
- HSP90AA1 (heat shock protein 90 alpha family class A member 1)
- NR2F1 (nuclear receptor subfamily 2 group F member 1)
- NDUFS4 (NADH:ubiquinone oxidoreductase subunit S4)
- NDUFS3 (NADH:ubiquinone oxidoreductase core subunit S3)
- JAK2 (Janus kinase 2)
- GNAQ (G protein subunit alpha q)
- OPRD1 (opioid receptor delta 1)
